Cell type: Enterocyte proximal cell, Intestine
Species: Mus musculus
Database: CellMarker 2.0
Papers: Scalable analysis of cell-type composition from single-cell transcriptomics using deep recurrent learning. Nature methods 2019 (PMID 30886411)
Tissue: Intestine
Condition: normal

Marker genes (7):
- Ephx2 (epoxide hydrolase 2, cytoplasmic): experiment (PMID 30886411)
- Cbr1 (carbonyl reductase 1): experiment (PMID 30886411)
- Adh6a (alcohol dehydrogenase 6A (class V)): experiment (PMID 30886411)
- Lct (lactase): experiment (PMID 30886411)
- Creb3l3 (cAMP responsive element binding protein 3-like 3): experiment (PMID 30886411)
- Gstm3 (glutathione S-transferase, mu 3): experiment (PMID 30886411)
- Fabp1 (fatty acid binding protein 1, liver): experiment (PMID 30886411)
